Set: Lymphoblastoid BTO:0000773 X126.126 HM44.GM12878
Species: Homo sapiens
Database: Enrichr library ProteomicsDB 2020
Set type: proteins with high abundance in a cell line or tissue by mass spectrometry
Resource: https://www.proteomicsdb.org/

Genes (326):
THOC3, MECR, KGD4, STAT1, EIF5, STAT3, MGAT2, NIP7, LENG8, ANAPC2, AHDC1, TPCN1, MANSC1, PRKDC, PPFIBP2, ERP44, RWDD1, FBXO22, PGK2, GMPPB, GPHN, MED20, ARHGAP39, NDUFV3, SENP6,
KTI12, STX8, CHD1L, SPPL2A, PRADC1, RIGI, PFKFB4, PDCL3, PNPO, PATL1, SLC25A22, DLST, RPUSD2, HDAC1, HLA-DOA, MCCC1, MRE11, ABCB7, KIAA2013, PPP1R12B, RWDD4, ATXN2L, DCTD, TOMM40, SAMM50,
LNPEP, RGL2, B4GALT5, BZW1, REST, NOP56, KNSTRN, MIMS1, FAM162A, ELP3, SNX11, TEX30, PXMP2, TNFAIP3, NFKB1, CISD2, PHF12, GPKOW, NFKBIA, RAP1A, MGAT1, CBFA2T2, DOCK2, LRRFIP1, HNRNPAB,
CPOX, COMMD8, BCL2, TGFBRAP1, SELENOH, TTC9C, MT-CO1, AP1B1, SOS1, ALG2, LONP1, INPP5D, MARS2, TTC21B, CCR10, GATM, MYO1G, GNG5, GTF2E2, RBPJ, RSL1D1, AKAP17A, TRNT1, SMARCA2, PALS2,
FAF1, PPP2R2A, EPC1, SRRM1, HNRNPUL1, COX15, STARD13, FOXRED1, SMARCA5, GBF1, TBC1D4, PLEKHF2, ALOX5AP, SIK2, NFKB2, KDM6A, RNMT, SLC25A17, EIF2B1, AIFM2, NDUFC2, LATS1, ARL6, EIF5B, MRI1,
NUP37, SNX14, CTH, CXorf38, SSR3, LRCH1, RECQL, BCOR, NCAPH, CAAP1, CHRAC1, PREX1, TNRC6C, MRPS34, PLCH1, TBX3, FARSB, DDX42, NFYB, ALKBH5, DIS3, ENPP4, LETM1, LMTK2, MAGT1,
ASH1L, SLC25A19, IFI16, AIDA, EIF3A, XPO1, SERF2, TRAF4, CYFIP2, XPO7, MT-CO3, BAX, SRFBP1, VKORC1L1, CASZ1, CCNK, PMM2, GUK1, CLEC16A, IMP3, SNX5, USP40, RAB18, JTB, SWAP70,
NUDT3, TSPAN3, LGALS8, PMPCA, HLA-DMA, MRPS31, TRIM38, PRPSAP2, NHLRC3, NDUFS2, PLEKHF1, EVI5, TMEM167B, MTMR9, DTYMK, MSMO1, KRT78, ITGB8, FBXO11, TMEM179B, GTF2F2, EBI3, ADAT1, LARP6, IMP4,
SLC25A10, TMEM135, PSMB7, LYST, AIMP1, PHF21A, PIK3CB, HIBCH, APBB1IP, MTA2, ABHD10, SREBF2, MED30, CDK5RAP1, MRPL33, FCER1G, ARPP19, CSPP1, UBE2E1, COQ5, SDHD, ARPC2, GTF2H3, MRPS10, CRYZ,
SUMO3, VPS37A, MAGED1, TCL1A, MOV10, CD300A, IDH3A, MRPS24, PPP6C, C19orf53, RTCB, GTF2I, DLGAP4, SERPINB9, MRPS30, DPH1, SHARPIN, DDX24, EMC1, ZBTB2, ATG7, MRPL10, APC, LRRC40, PFDN5,
DDB1, CWC15, CCDC43, TTC3, STT3A, LGSN, RAP2C, HAAO, ZC3HAV1L, ENO3, RRP8, STARD9, ERAP1, NUP107, NFATC2, ACSF3, POLI, DNAJB11, IGKV1-6, PPP1R7, UBA3, SAP130, DAP3, PLXNA2, SAP30,
UBA52, FAM3C, APOBEC3C, DRG2, FAAP100, ARCN1, OAS2, MRPS33, RPS15, EXOSC4, MARF1, PPIL1, U2SURP, CYFIP1, GINS2, MRPL48, IDI1, MVD, ISG20, NUP62, PSMD10, TRERF1, SAE1, RAB3GAP2, DARS1,
OPA3, CDC50A, UBE2E2, BARD1, GTF2IRD1, PIGO, MTRR, HERC4, NDUFS5, ZNF460, LRRC47, NDEL1, AGK, ZC3H6, NUP210, RTCA, WIPI2, HMG20A, TNRC18, AARSD1, STK38L, LGALS9, TNPO2, CLN5, COPB1,
CTBP1
